# magnesium ion transmembrane transporter activity

Organism: Mus musculus
Source: Gene Ontology annotations
Aspect: molecular function
Evidence codes: IBA biological aspect of ancestor; IDA direct assay; IEA electronic annotation; ISO sequence orthology; ISS sequence or structural similarity; TAS traceable author statement

Enables the transfer of magnesium (Mg) ions from one side of a membrane to the other.

Genes annotated directly (10):
- Mmgt1 (membrane magnesium transporter 1): enables, IDA PMID:18057121; TAS
- Cnnm4 (cyclin M4): enables, IDA PMID:24339795; IBA
- Slc41a1 (solute carrier family 41, member 1): enables, IEA; ISO
- Mmgt2 (membrane magnesium transporter 2): enables, IDA PMID:18057121; TAS
- Trpm6 (transient receptor potential cation channel, subfamily M, member 6): enables, IEA; ISO
- Trpm7 (transient receptor potential cation channel, subfamily M, member 7): enables, IEA; ISO
- Slc11a1 (solute carrier family 11 (proton-coupled divalent metal ion transporters), member 1): enables, IDA PMID:31753999
- Mrs2 (MRS2 magnesium transporter): enables, ISS; IBA; IEA; ISO
- Zdhhc13 (zinc finger, DHHC domain containing 13): enables, IDA PMID:18794299
- Cnnm2 (cyclin M2): enables, IDA PMID:24706765; IBA

Genes annotated directly: enables, IEA (8):
- Magt1 (magnesium transporter 1)
- Nipa1 (non imprinted in Prader-Willi/Angelman syndrome 1 homolog (human))
- Nipa2 (non imprinted in Prader-Willi/Angelman syndrome 2 homolog (human))
- Nipal1 (NIPA-like domain containing 1)
- Nipal2 (NIPA-like domain containing 2)
- Nipal3 (NIPA-like domain containing 3)
- Nipal4 (NIPA-like domain containing 4)
- Tusc3 (tumor suppressor candidate 3)

Further genes annotated to more specific terms (2):
Slc41a3, Tmem94

Identifier: GO:0015095
Parent terms: is a metal ion transmembrane transporter activity
Child terms with annotated genes: P-type magnesium transporter activity (1); magnesium:sodium antiporter activity (2)
